Organism: Homo sapiens
Source: DSigDB
Evidence: text mining of abstracts

Genes named with it (13):
- ATP8A2 (ATPase phospholipid transporting 8A2): PMID 20013164, 22539072, 22673054, 21338919, 23430221, 19923925
- CALCA (calcitonin related polypeptide alpha): PMID 23169679, 23473785, 22018973, 21855139, 24719311, 24508775
- CASP3 (caspase 3): PMID 23934157, 22821055, 23124986, 23124986, 22634249
- CTSH (cathepsin H): PMID 20806257, 21630504, 24709083, 21702054, 23790915, 20355018
- HK1 (hexokinase 1): PMID 24081983, 22539072, 22776704, 20401690, 22634249
- IL6 (interleukin 6): PMID 24605080, 24574224, 24574224, 22120701, 21167838, 23894457
- ISYNA1 (inositol-3-phosphate synthase 1): PMID 22474519, 24605080, 23338062, 22890185, 23894457
- LDHA (lactate dehydrogenase A): PMID 24863289, 21457093, 20392992, 21416338, 23431834
- MIA (MIA SH3 domain containing): PMID 21885247, 22231023, 21401613, 21147151, 23915264, 24797662
- MMP13 (matrix metallopeptidase 13): PMID 23338062, 21795829, 21795829, 19953602, 22890185, 22890185
- RGS6 (regulator of G protein signaling 6): PMID 22539072, 23520550, 23124986, 22776704, 20401690, 23893730
- RHO (rhodopsin): PMID 21030415, 22251455, 21740901, 21896868, 21491544, 22960304
- TRAPPC9 (trafficking protein particle complex subunit 9): PMID 23070996, 23070996, 24797662, 22960304, 20839218

Compound: sodium iodoacetate
